Organism: Homo sapiens
Source: Harmonizome dataset GeneSigDB Published Gene Signatures
Set type: PubMedID
Association: gene-PubMedID associations by PubMedID of publication reporting gene signature
Measurement: association by data aggregation

Genes (47):
SOX12 ACTN1 MAP1LC3B GTF3A STK17B RPL13 MRPS31 KCND3 STK24 WTAP DSTN PRNP HMGCS2 TTLL12 SENP3 ATP11A GABARAPL1 MYB SELENOP ESR1 GABARAPL2 PTP4A1 HMGB1 ZIC2 CKAP4
TPST2 BMP2 ASAH1 DOK2 GABARAP H2BC12 CNGB1 ACADM TPT1 LAMP1 H4C15 WDR1 MAF SAP18 ZFP36L1 TOM1 HERPUD1 GFRA2 TM9SF2 SARAF CCDC117 N4BP2L1

Gene set: 16705090-Table3
Study: PMID:16705090
Link: http://genesigdb.org/genesigdb/signaturedetail.jsp?signatureId=16705090-Table3
